Organism: Homo sapiens
Source: Probes & Drugs

Targets (5):
- HPGD (15-hydroxyprostaglandin dehydrogenase): biochemical pActivity 4.45
- ALDH1A1 (aldehyde dehydrogenase 1 family member A1): biochemical pActivity 4.5
- AMPC: biochemical pActivity 6.45
- HTT (huntingtin): biochemical pActivity 4.45
- KDM4E (lysine demethylase 4E): biochemical pActivity 4.65

Compound: PD230301
